ADGRF4 (Homo sapiens): relations recorded in curated interaction databases

ADGRF4 interacts with MEOX2 (BioGRID) [PMID 32296183].